# congenital myopathy 19

Organism: Drosophila melanogaster
Source: Alliance of Genome Resources disease annotations
Evidence codes: IEA electronic annotation

A congenital myopathy that is characterized by infantile-onset of progressive muscle weakness and atrophy associated with scoliosis, variably impaired walking, and dysmorphic facial features and that has material basis in homozygous mutation in the PAX7 gene on chromosome 1p36.

Associated genes (3):
- gsb-n (gooseberry-neuro): implicated via orthology, IEA based on PAX7 (Hsa)
- gsb (gooseberry): implicated via orthology, IEA based on PAX7 (Hsa)
- prd (paired): implicated via orthology, IEA based on PAX7 (Hsa)

Identifier: DOID:0081351
Synonyms: CMYO19; CMYP19; MYOSCO; Progressive Congenital Myopathy with Scoliosis
Parent terms: is a autosomal recessive disease; is a scoliosis; is a congenital myopathy
